response to ethylene
Arabidopsis thaliana, Gene Ontology annotations

Any process that results in a change in state or activity of a cell or an organism (in terms of movement, secretion, enzyme production, gene expression, etc.) as a result of an ethylene (ethene) stimulus.

Identifier: GO:0009723
Synonyms: response to ethene stimulus; response to ethylene stimulus
Parent terms: is a response to hormone
Child terms with annotated genes: detection of ethylene stimulus (3); cellular response to ethylene stimulus (80)
Aspect: biological process
Evidence codes: IBA biological aspect of ancestor; IDA direct assay; IEA electronic annotation; IEP expression pattern; IGI genetic interaction; IMP mutant phenotype; TAS traceable author statement

Genes annotated directly (106):
- AGB1 (GTP binding protein beta 1): acts upstream of or within, IMP PMID:18397373
- EIN2 (NRAMP metal ion transporter family protein): acts upstream of or within, IMP PMID:10381874
- YUC2 (Flavin-binding monooxygenase family protein): acts upstream of or within, IEP PMID:31666295
- RTE1 (protein REVERSION-TO-ETHYLENE SENSITIVITY-like protein (DUF778)): acts upstream of or within, IEP PMID:16682642 | involved in, IBA
- MYB72 (myb domain protein 72): involved in, IEA
- YUC3 (YUCCA 3): acts upstream of or within, IEP PMID:31666295
- ERF73 (Integrase-type DNA-binding superfamily protein): acts upstream of or within, IEP PMID:28698356
- BPC1 (basic pentacysteine1): acts upstream of or within, IGI with BPC2, BPC4, BPC6 PMID:21435046 | involved in, IBA
- TAA1 (uncharacterized protein): acts upstream of or within, IMP PMID:18394997; IEP PMID:31666295 | involved in, IEA
- Rap2.6L (uncharacterized protein): acts upstream of or within, IEP PMID:21069430
- AT1G65490 (uncharacterized protein): involved in, IEP PMID:31001913
- AT4G35610 (zinc finger (C2H2 type) family protein): acts upstream of or within, IEP PMID:33139535
- YUC4 (Flavin-binding monooxygenase family protein): acts upstream of or within, IEP PMID:31666295
- ETR2 (Signal transduction histidine kinase, hybrid-type, ethylene sensor): involved in, IEA
- TAR2 (tryptophan aminotransferase related 2): acts upstream of or within, IGI with TAA1 PMID:18394997; IEP PMID:31666295
- RAN1 (copper-exporting ATPase / responsive-to-antagonist 1 / copper-transporting ATPase (RAN1)): acts upstream of or within, IMP PMID:16961732
- ETR1 (Signal transduction histidine kinase, hybrid-type, ethylene sensor): acts upstream of or within, IMP PMID:22467798 | involved in, IEA
- EIN3 (Ethylene insensitive 3 family protein): acts upstream of or within, IMP PMID:19717619
- AT3G01015 (TPX2 (targeting protein for Xklp2) protein family): involved in, IEP PMID:29167353; IEP PMID:31638649
- WRKY71 (WRKY DNA-binding protein 71): acts upstream of or within, IEP PMID:34296474
- GRP-3 (glycine-rich protein 3): acts upstream of or within, IEP PMID:2152168
- NPH4 (Transcriptional factor B3 family protein / auxin-responsive factor AUX/IAA-like protein): acts upstream of or within, IGI with ARF19 PMID:16461383
- ECIP1 (MA3 domain-containing protein): acts upstream of or within, IMP PMID:21631530
- MYB12 (myb domain protein 12): acts upstream of or within, IEP PMID:21427279
- AT1G65500 (uncharacterized protein): involved in, IEP PMID:31001913
- EIR1 (Auxin efflux carrier family protein): acts upstream of or within, IMP PMID:9679062
- PORA (protochlorophyllide oxidoreductase A): acts upstream of or within, IEP PMID:19948955 | involved in, IBA
- YUC10 (Flavin-containing monooxygenase family protein): acts upstream of or within, IEP PMID:31666295
- PROPEP1 (precursor of peptide 1): acts upstream of or within, IEP PMID:16785434
- EER5 (proteasome family protein): acts upstream of or within, IMP PMID:18429939
- RR2 (response regulator 2): acts upstream of or within, IMP PMID:15282545
- AT3G51450 (Calcium-dependent phosphotriesterase superfamily protein): involved in, IEP PMID:19121120
- YLS2 (Calcium-dependent phosphotriesterase superfamily protein): involved in, IEP PMID:19121120
- AT1G65484 (uncharacterized protein): acts upstream of or within, IEP PMID:31001913 | involved in, IEP PMID:31001913
- EBF2 (EIN3-binding F box protein 2): acts upstream of or within, IMP PMID:14675532 | involved in, IEA
- TTG1 (Transducin/WD40 repeat-like superfamily protein): acts upstream of or within, IEP PMID:21427279
- VAD1 (GRAM domain family protein): involved in, IMP PMID:17720753
- AT1G64360 (uncharacterized protein): involved in, IEP PMID:27462324
- EDR1 (Protein kinase superfamily protein): acts upstream of or within, IMP PMID:15894742
- MYB3R-5 (myb domain protein 3r-5): involved in, IEP PMID:16463103
- MYB3R-3 (myb domain protein 3r-3): involved in, IEP PMID:16463103
- AT1G22890 (uncharacterized protein): involved in, IEP PMID:31001913
- BPC6 (basic pentacysteine 6): acts upstream of or within, IGI with BPC2, BPC1, BPC4 PMID:21435046 | involved in, IBA
- TAR1 (tryptophan aminotransferase related 1): acts upstream of or within, IEP PMID:31666295 | involved in, IEA
- ERF4 (ethylene responsive element binding factor 4): acts upstream of or within, IMP PMID:16021341
- PORB (protochlorophyllide oxidoreductase B): acts upstream of or within, IEP PMID:19948955 | involved in, IBA
- ASA1 (anthranilate synthase alpha subunit 1): acts upstream of or within, IGI with ASB1 PMID:15980261
- YUC6 (Flavin-binding monooxygenase family protein): acts upstream of or within, IEP PMID:31666295
- BPC4 (basic pentacysteine 4): acts upstream of or within, IGI with BPC2, BPC1, BPC6 PMID:21435046 | involved in, IBA
- AT5G36920 (uncharacterized protein): involved in, IEP PMID:31001913
- GLIP2 (GDSL-motif lipase 2): acts upstream of or within, IEP PMID:19146828 | involved in, IEP PMID:19146828
- ARF19 (auxin response factor 19): acts upstream of or within, IMP PMID:16461383
- AT3G51440 (Calcium-dependent phosphotriesterase superfamily protein): involved in, IEP PMID:19121120
- RBOH F (respiratory burst oxidase protein F): acts upstream of or within, IMP PMID:16961732
- YUC8 (Flavin-binding monooxygenase family protein): acts upstream of or within, IEP PMID:31666295
- XLG3 (extra-large GTP-binding protein 3): acts upstream of or within, IMP PMID:18397373
- MYB33 (myb domain protein 33): involved in, IEP PMID:9839469
- TLP1: acts upstream of or within, IDA PMID:15988566 | involved in, IEP PMID:15988566
- ABCG40 (pleiotropic drug resistance 12): acts upstream of or within, TAS PMID:16506311
- AT2G22370 (mediator of RNA polymerase II transcription subunit): involved in, IMP PMID:24451981
- IDA (Putative membrane lipoprotein): acts upstream of or within, IMP PMID:12972671
- EIL1 (ETHYLENE-INSENSITIVE3-like 1): acts upstream of or within, IMP PMID:12606727
- BT3 (BTB and TAZ domain protein 3): involved in, IEP PMID:15316289
- HLS1 (Acyl-CoA N-acyltransferases (NAT) superfamily protein): acts upstream of or within, IMP PMID:7768447
- FER (Malectin/receptor-like protein kinase family protein): involved in, IMP PMID:20400488
- ASB1 (anthranilate synthase beta subunit 1): acts upstream of or within, IGI with ASA1 PMID:15980261
- MYB10 (myb domain protein 10): involved in, IEP PMID:9839469; IEA
- ORA59 (octadecanoid-responsive AP2/ERF 59): acts upstream of or within, IEP PMID:18467450
- YUC11 (Flavin-binding monooxygenase family protein): acts upstream of or within, IEP PMID:31666295
- WRKY4 (WRKY DNA-binding protein 4): involved in, IDA PMID:18570649
- RTH (RTE1-homolog): acts upstream of or within, IMP PMID:28541511 | involved in, IBA
- RHS13 (root hair specific 13): involved in, IMP PMID:28138059; IBA
- MPK6 (MAP kinase 6): acts upstream of or within, IDA PMID:12628921
- CTR1 (Protein kinase superfamily protein): acts upstream of or within, IMP PMID:8431946
- PIF4 (phytochrome interacting factor 4): involved in, IEP PMID:23708772
- CPR5 (CPR5 protein): acts upstream of or within, IMP PMID:12366800
- EBP (ethylene-responsive element binding protein): acts upstream of or within, IEP PMID:9159183 | involved in, IEP PMID:18836139
- AT1G65486 (uncharacterized protein): involved in, IEP PMID:31001913
- PIF3 (phytochrome interacting factor 3): involved in, IEP PMID:23708772
- RCD1 (WWE protein-protein interaction domain protein family): acts upstream of or within, IMP PMID:11041881
- SAB (HYPERSENSITIVE TO PI STARVATION 4): acts upstream of or within, IMP PMID:7867930
- YUC9 (YUCCA 9): acts upstream of or within, IEP PMID:31666295
- ACBP4 (acyl-CoA binding protein 4): involved in, IEP PMID:18836139
- PHB3 (prohibitin 3): involved in, IMP PMID:17525078
- EDR2 (ENHANCED DISEASE RESISTANCE 2): involved in, IMP PMID:16212604
- YUC5 (Flavin-binding monooxygenase family protein): acts upstream of or within, IEP PMID:31666295
- AT1G22885 (uncharacterized protein): involved in, IEP PMID:31001913
- AT5G08560 (transducin family protein / WD-40 repeat family protein): acts upstream of or within, IMP PMID:26706055
- HR4 (homolog of RPW8 4): involved in, IEP PMID:22942755
- AT5G47390 (myb-like transcription factor family protein): involved in, IMP PMID:25920996
- ACS6 (1-aminocyclopropane-1-carboxylic acid (acc) synthase 6): acts upstream of or within, IEP PMID:10080689
- PAP1: acts upstream of or within, IEP PMID:21427279
- NAC6 (NAC domain containing protein 6): involved in, IEP PMID:16359384; IEP PMID:19608714
- SAG21 (senescence-associated gene 21): involved in, IEP PMID:9617813
- RCN1 (ARM repeat superfamily protein): acts upstream of or within, IMP PMID:11161061
- PDF1.2 (plant defensin 1.2): acts upstream of or within, IEP PMID:8989885
- BPC2 (basic pentacysteine 2): acts upstream of or within, IGI with BPC1, BPC4, BPC6 PMID:21435046 | involved in, IBA
- PRB1 (basic pathogenesis-related protein 1): acts upstream of or within, IEP PMID:11725949 | involved in, IEP PMID:12529537; IEP PMID:18400103
- RAP2.11 (uncharacterized protein): acts upstream of or within, IEP PMID:22406475
- GAMMA-VPE (gamma vacuolar processing enzyme): involved in, IEP PMID:10417725
- EIN4 (Signal transduction histidine kinase, hybrid-type, ethylene sensor): involved in, IEA
- PR4 (pathogenesis-related 4): acts upstream of or within, IEP PMID:8118053
- EBF1 (EIN3-binding F box protein 1): acts upstream of or within, IMP PMID:14675532 | involved in, IEA
- AT5G10200 (ARM-repeat/Tetratricopeptide repeat (TPR)-like protein): involved in, IEP PMID:35274300
- XF1 (FAD/NAD(P)-binding oxidoreductase family protein): acts upstream of or within, IEP PMID:33139535
- EGY1 (Peptidase M50 family protein): acts upstream of or within, IEP PMID:15659096

Genes annotated directly: involved in, IBA (7):
- BPC7 (basic pentacysteine 7)
- BPC5 (basic pentacysteine 5)
- PRP1 (proline-rich protein 1)
- BPC3 (BASIC PENTACYSTEINE protein)
- PRP3 (proline-rich protein 3)
- AT2G47530 (Pollen Ole e 1 allergen and extensin family protein)
- POR C (protochlorophyllide oxidoreductase C)

Shown not to apply (2):
- RR2 : involved in, IMP PMID:16227453
- MIF1 (mini zinc finger 1): involved in, IMP PMID:16412086

Further genes annotated to more specific terms (64):
ERF5 ERS2 ERF71 ERF14 ERF10 ERF110 AT4G18450 EIL3 RBK1 RAP2.6 MKK3 RAP2.12 ACO2 PLS ORS1 RABE1c ERF8 ERF11 SRT1 AT1G28160 TDR1 MBF1C TRP1 AT5G07580 RAP2.4
AT5G07310 ERF9 ERF15 ERF-1 BGLU42 GLIP1 ERF7 AT4G32330 AT5G61590 AT1G80580 ERF6 AT3G45410 ABR1 SHN1 ERS1 ESE1 ERF104 REF6 ERF12 AT5G22270 RAP2.2 ESE3 AT5G43410 RRTF1 ERF1
ERF2 ERF13 AT2G33710 SRT2 MKK9 THO1 AT5G51190 AT3G11100 AT5G61890 KNAT5 XCT AT5G05550 AT3G15356 ARGOS
